Phenotype: Failure of eruption of permanent teeth
Species: Homo sapiens
Database: Human Phenotype Ontology gene annotations
Description: Lack of tooth eruption of the secondary dentition.
Identifier: HP:0006352
Synonyms: Failure of eruption of adult teeth
Parent terms: is a Eruption failure

Genes with this phenotype in their diseases (5):
- FLNB (filamin B): spondylocarpotarsal synostosis syndrome (OMIM:272460)
- MAP3K7 (mitogen-activated protein kinase kinase kinase 7): Cardiospondylocarpofacial syndrome (ORPHA:3238, frequent)
- PTH1R (parathyroid hormone 1 receptor): primary failure of tooth eruption (OMIM:125350)
- SMCHD1 (structural maintenance of chromosomes flexible hinge domain containing 1): Hyposmia-nasal and ocular hypoplasia-hypogonadotropic hypogonadism syndrome (ORPHA:2250, very frequent)
- TCF4 (transcription factor 4): Pitt-Hopkins syndrome (ORPHA:2896, very frequent)
